# autosomal recessive dyskeratosis congenita 5

Organism: Caenorhabditis elegans
Source: Alliance of Genome Resources disease annotations
Evidence codes: IEA electronic annotation

A dyskeratosis congenita that has material basis in an autosomal recessive mutation of the RTEL1 gene on chromosome 20q13.33.

Associated genes (1):
- rtel-1 (Regulator of telomere elongation helicase 1 homolog): implicated via orthology, IEA based on RTEL1 (Hsa)

Identifier: DOID:0070022
Synonyms: DKCB5
Parent terms: is a Autosomal Recessive Dyskeratosis Congenita
